GO term: radial spoke head
Species: Mus musculus
Database: Gene Ontology annotations
Description: Protein complex forming portion of the radial spoke that is orthogonal to the elongated stalk and which projects towards the central pair of microtubules within the ciliary or flagellum axoneme.
Identifier: GO:0001535
Synonyms: radial spokehead
Parent terms: is a protein-containing complex; part of radial spoke
Child terms with annotated genes: radial spoke head 1 (4); radial spoke head 2 (1); radial spoke head 3 (4)
Aspect: cellular component
Evidence codes: IDA direct assay; IMP mutant phenotype; IPI physical interaction; ISA sequence alignment; ISS sequence or structural similarity

Genes annotated directly (6):
- Rsph6a (radial spoke head 6 homolog A (Chlamydomonas)): part of, IPI with UniProtKB:E9PYQ0 PMID:30185526; IPI with Rsph4a PMID:30185526; IPI with Rsph1 PMID:30185526; IPI with Rsph9 PMID:30185526; 2 more
- Rsph1 (radial spoke head 1 homolog (Chlamydomonas)): part of, IDA PMID:34871179
- Rsph3b (radial spoke 3B homolog (Chlamydomonas)): part of, IDA PMID:34871179
- Rsph9 (radial spoke head 9 homolog (Chlamydomonas)): part of, IDA PMID:34871179
- Rsph3a (radial spoke 3A homolog (Chlamydomonas)): part of, ISS
- Rsph4a (radial spoke head 4 homolog A (Chlamydomonas)): part of, IMP PMID:26506310; IDA PMID:34871179
